Organism: Homo sapiens
Source: MSigDB 2026.2.Hs, GO biological process

Members (12):
AMER2, EDA2R, FZD7, ITGA6, ITGAM, KRT6B, LHX1, MIR145, SMURF1, STX2, VAX2, ZBTB7B

Gene list: GOBP_ECTODERM_DEVELOPMENT
ectoderm development
Exact source: GO:0007398
